Term: Nijmegen breakage syndrome
Species: Homo sapiens
Database: DISEASES (Jensen lab), knowledge channel; confidence from 1 to 5
Description: A syndrome characterized by chromosomal instability, microcephaly, growth retardation, immunodeficiency, cellular hypersensitivity to X-rays, and predisposition to cancer that has material basis in homozygous or compound heterozygous mutation in NBN on chromosome 8q21.3.
Identifier: DOID:7400
Synonyms: ataxia-telangiectasia variant 1; ataxia-telangiectasia variant V1; At-V1; autosomal recessive nonsyndromal microcephaly with normal intelligence; Berlin Breakage Syndrome; Immunodeficiency, Microcephaly, And Chromosomal Instability
Parent terms: is a autosomal recessive disease; is a syndrome; is a DNA Repair-Deficiency Disorders

Genes annotated directly (1):
- NBN (nibrin): confidence 5, MedlinePlus
